Organism: Drosophila melanogaster
Source: FlyEnrichr library GO Biological Process 2018
Set type: genes annotated to a Gene Ontology biological process

Genes (12):
mts CG8312 Hrs Rack1 dco svr chinmo shi wdb park Ankle2 Ssrp

Gene list: negative regulation of phosphorylation (GO:0042326)
